# immunodeficiency 54

Organism: Mus musculus
Source: Alliance of Genome Resources disease annotations
Evidence codes: IEA electronic annotation

A NK cell deficiency characterized by severe intra- and extrauterine growth retardation, microcephaly, decreased numbers of CD56(dim) natural killer cells, adrenal insufficiency, and recurrent viral infections that has material basis in homozygous or compound heterozygous mutation in the MCM4 gene on chromosome 8q11.21.

Associated genes (1):
- Mcm4 (minichromosome maintenance complex component 4): implicated via orthology, IEA based on MCM4 (Hsa)

Identifier: DOID:0111967
Synonyms: familial isolated natural killer cell deficiency; IMD54; natural killer cell and glucocorticoid deficiency with DNA repair defect; NKCD; NKGCD; primary immunodeficiency due to MCM4 deficiency
Parent terms: is a autosomal recessive disease; is a NK cell deficiency; is a DNA Repair-Deficiency Disorders
